Large sella turcica
Homo sapiens, Human Phenotype Ontology gene annotations

An abnormal enlargement of the sella turcica.

Identifier: HP:0002690
Synonyms: Big sella turcica; Enlarged sella turcica; Hyperplasia of sella turcica; Prominent sella turcica
Parent terms: is a Abnormal sella turcica morphology

Genes with this phenotype in their diseases (14):
- CDH23 (cadherin related 23): Cushing disease (ORPHA:96253, occasional)
- BRAF (B-Raf proto-oncogene, serine/threonine kinase): Cushing disease (ORPHA:96253, occasional)
- ATRX (ATRX chromatin remodeler): Cushing disease (ORPHA:96253, occasional)
- TSHB (thyroid stimulating hormone subunit beta): Isolated thyroid-stimulating hormone deficiency (ORPHA:90674, frequent)
- USP48 (ubiquitin specific peptidase 48): Cushing disease (ORPHA:96253, occasional)
- ABCC9 (ATP binding cassette subfamily C member 9): hypertrichotic osteochondrodysplasia Cantu type (OMIM:239850)
- TP53 (tumor protein p53): Cushing disease (ORPHA:96253, occasional)
- NR3C1 (nuclear receptor subfamily 3 group C member 1): Cushing disease (ORPHA:96253, occasional)
- USP8 (ubiquitin specific peptidase 8): Cushing disease (ORPHA:96253, occasional)
- GLB1 (galactosidase beta 1): GM1 gangliosidosis type 1 (ORPHA:79255, occasional)
- SOST (sclerostin): sclerosteosis 1 (OMIM:269500, 1/1)
- ZSWIM6 (zinc finger SWIM-type containing 6): Acromelic frontonasal dysplasia (ORPHA:1827, occasional); acromelic frontonasal dysostosis (OMIM:603671, 3/4)
- GNPTAB (N-acetylglucosamine-1-phosphate transferase subunits alpha and beta): mucolipidosis type II (OMIM:252500)
- PCNT (pericentrin): microcephalic osteodysplastic primordial dwarfism type II (OMIM:210720, occasional)
